Organism: Homo sapiens
Source: GenCC gene-disease validity submissions

Genes (1):
- LRMDA (leucine rich melanocyte differentiation associated): strong (autosomal recessive, Labcorp Genetics (formerly Invitae)) PMID:23395477 PMID:29345414; supportive (autosomal recessive, Orphanet) PMID:23395477; strong (autosomal recessive, G2P) PMID:23395477; strong (autosomal recessive, PanelApp Australia) PMID:23395477

Disease: oculocutaneous albinism type 7
Identifier: MONDO:0014070
